# T-24

Organism: Homo sapiens
Source: Harmonizome dataset COSMIC Cell Line Gene CNV Profiles
Set type: cell line
Association: gene-cell line associations by copy number variation of gene across cell lines
Measurement: copy number variation by microarray

Low copy number (5):
- ZNF705A (zinc finger protein 705A)
- OR52N5 (olfactory receptor family 52 subfamily N member 5)
- FAM66A (family with sequence similarity 66 member A)
- LOC649352 (ubiquitin carboxyl-terminal hydrolase 17-like protein 2-like)
- OR52N1 (olfactory receptor family 52 subfamily N member 1)
